TFPI
Homo sapiens, miEAA, NPInter mature

microRNAs (39):
hsa-miR-1323 hsa-miR-3120-3p hsa-miR-3135a hsa-miR-224-3p hsa-miR-33a-3p hsa-miR-607 hsa-miR-488-3p hsa-miR-196a-3p hsa-miR-548i hsa-miR-513b-5p hsa-miR-548d-3p hsa-miR-100-3p hsa-miR-509-3p hsa-miR-548j-5p hsa-miR-452-3p hsa-miR-548n hsa-miR-548b-3p hsa-miR-127-3p hsa-miR-548a-5p hsa-miR-522-3p hsa-miR-545-3p hsa-miR-579-3p hsa-miR-576-3p hsa-miR-548h-5p hsa-miR-548c-3p
hsa-miR-559 hsa-miR-3164 hsa-miR-203a-3p hsa-miR-137-3p hsa-miR-199b-3p hsa-miR-1183 hsa-miR-548o-3p hsa-miR-4280 hsa-miR-504-5p hsa-miR-339-3p hsa-miR-548w hsa-miR-328-3p hsa-miR-199a-3p hsa-miR-1262
